Organism: Rattus norvegicus
Source: Alliance of Genome Resources disease annotations
Evidence codes: IEA electronic annotation

Associated genes (2):
- Hspd1 (heat shock protein family D (Hsp60) member 1): implicated via orthology, IEA based on HSPD1 (Hsa), Hspd1 (Mmu)
- Hspd1l1 (heat shock protein family D (Hsp60) member 1 like 1): implicated via orthology, IEA based on HSPD1 (Hsa), Hspd1 (Mmu)

Disease: hereditary spastic paraplegia 13
A hereditary spastic paraplegia that is characterized by a pure form of the disease with late onset and has material basis in mutation in the HSPD1 gene on chromosome 2q33.
Identifier: DOID:0110766
Synonyms: autosomal dominant spastic paraplegia 13; SPG13
Parent terms: is a autosomal dominant disease; is a hereditary spastic paraplegia
